iModulon: RicR iModulon
Species: Mycobacterium tuberculosis H37Rv
Database: iModulonDB, dataset modulome
Regulator: ricR
Function: Copper responsive transcription factor that regulates metal metabolism genes
Category: Metal Related
Overlap with the known regulon: precision 57%, recall 57%
Method: independent component analysis of an RNA expression compendium
Expression variance explained: 1.26%

Member genes:
- mymT (Rv0186A): metallothionein
- ricR (Rv0190): hypothetical protein [Function unknown]
- Rv0846c: oxidase [Secondary metabolites biosynthesis, transport, and catabolism]
- lpqS (Rv0847): lipoprotein LpqS
- cysK2 (Rv0848): cysteine synthase CysK [Amino acid transport and metabolism]
- Rv0849: MFS-type transporter [Amino acid transport and metabolism]
- csoR (Rv0967): copper-sensing transcriptional repressor CsoR [Transcription]
- Rv0968: hypothetical protein [Function unknown]
- ctpV (Rv0969): copper-exporting ATPase [Inorganic ion transport and metabolism]
- Rv1812c: dehydrogenase [Energy production and conversion]
- Rv1813c: hypothetical protein [Function unknown]
- Rv2654c: antitoxin
- Rv2963: integral membrane protein [Function unknown]
- purU (Rv2964): formyltetrahydrofolate deformylase [Nucleotide transport and metabolism]
